Transcription factor: TLX3 (T cell leukemia homeobox 3)
Species: Homo sapiens
Database: ChEA3 tissue library, adipose
Content: genes co-expressed with the factor in samples of this tissue

Co-expressed genes (300):
ATOH1, OR4E2, OR2L9P, RP1-197J16.2, PRAMEF5, RP11-21G15.1, RP11-69I13.1, HMGB3P5, OR2J1, MTCO1P46, MARK2P11, RAET1M, AC062022.1, DMRTB1, KRTAP10-2, OR10W1, UCN3, MAN1A2P1, RP4-710L4.2, OR2T6, OR9I3P, MTCO2P6, OTP, BOD1L2, ANP32D,
MTND5P16, RP11-359H3.4, OR5P2, TUBB8P5, FKBP4P7, USP17L11, LCE6A, RP11-23J9.3, IGHV3-50, IGKV3-25, REXO1L4P, RP11-313C15.2, RAC1P6, GPR149, RP11-114H24.2, RP5-1025A1.2, OR5BD1P, RP3-366N23.4, RP11-56P9.8, KIR2DL5B, AC062016.3, AC007204.3, KRTAP10-11, CLPTM1LP1, ABC9-43961700F1.1,
GPR148, Z95114.7, GSX1, OR7E1P, BP-2168N6.1, SLC16A1P1, OR6K5P, RP11-1O7.1, OR51V1, OR5K3, USP17L16P, SERPINB8P1, RP11-58E21.1, IMMP1LP2, GSX2, CACNG5, OR6U2P, MED28P8, EMX1, FEV, OTOL1, OR5G4P, ACTL9, PRNT, GLOD5,
PRAMEF10, TM4SF5, RP11-529J17.3, AL357140.1, RP11-286B5.1, NXT1P1, OR10J3, CYP21A2, OR52R1, PLCE1P1, RP11-257I8.1, OR4F14P, CXorf51A, OR10J6P, HNRNPA3P11, TEKTL1, DPPA2P3, RAB28P3, MTCO2P23, MAGEB1, CTB-179I1.3, OR10G6, RPA2P2, FAM180B, NPVF,
AC124944.4, AC005255.6, NPM1P13, NDUFB4P12, CST8, RP3-340H11.2, OR2T1, VN2R1P, MTND6P8, SPATA31A3, PABPC1L2B, RP11-552E4.3, OR10D5P, MTND6P20, OR8H2, AC007679.4, RP11-810H18.1, PRR20A, PRR20B, PRR20D, PRR20E, IGKV1OR2-1, RP11-480G7.3, MTND5P31, AC090960.1,
MAPK6P2, DEFB107B, CHCHD2P7, AKAP8P1, RP1-90J4.3, RP11-548K12.5, SPATA31A1, ST6GALNAC2P1, AL031601.4, COL11A2P1, LIM2, RP11-114H7.2, SERBP1P1, ANKRD60, DEFB4B, TNFRSF13B, DEFB119, OR2A12, RPSAP33, RP11-10F11.3, SKP1P3, CCT8L2, SPPL2C, AC009091.1, KIR3DL3,
ELMO2P1, KRT128P, RP11-424E7.3, CRYZP2, TGM6, RP11-794P6.2, NPAP1P4, SIGLEC21P, SLC7A15P, ABC13-47488600E17.1, LMX1B, CETN1, FAM166AP6, LHFPL7, MTND2P25, HCG19P, RP3-407E4.3, MYOZ3, PCDHB11, CTB-60E11.12, MBD3L4, OR7A3P, RP11-693I21.1, KRTAP10-8, HMGB3P19,
SPEM2, HTR3C, RP11-93M12.1, VN1R32P, AC003958.6, RP11-14J7.1, RPL35AP12, OR10R3P, RP11-310K10.1, RP1-43O17.2, CBX1P5, MTND4P18, CTD-3214H19.16, UBTFL1, ATP6V0CP1, RP1L1, RP11-501H19.2, MUC12, MTND1P35, DUXAP11, RP11-366M4.18, RPEP5, MTND6P17, RP11-14C10.2, AC004074.4,
AC024937.4, IGHV3OR16-11, RP11-307N16.7, CTB-23I7.1, RPL7AP61, CCDC27, OR51N1P, PSMB11, SMARCE1P7, RP13-278H16.2, CTD-2057J6.2, FSCN3, RP11-285M22.2, RP5-1121H13.1, RP11-823P9.3, AC017081.1, AC017081.3, OR5M1, MUC4, AC114783.1, OLFM3, RPL35AP22, SLC29A4P2, SIGLEC30P, RP11-767C4.1,
SPRR2C, NLRP13, CYP2C59P, OR4S2, KRT127P, RP11-98H4.1, ABHD17AP9, RPEP2, GOLGA6L6, OR5BB1P, KRTAP13-3, SEPHS1P7, IFNL2, AC114755.5, KIAA1328, ORC6, OR8D1, RP11-769N22.2, AC024082.3, MTATP6P15, RP1-127L4.10, ZIC3, RP1-288M22.1, SNRPGP16, AC105339.1,
RP11-448K10.1, RASD1, DNAJA1P6, RPL31P47, CTD-3020H12.3, MUC6, LRRFIP1P1, MROH7, LARP1BP1, RP3-363L9.1, PCDH11Y, TMEM179, CLUHP11, ARF4P3, MAST1, POU5F1P2, NACAP7, RPL18AP2, RP11-325O24.5, RP11-61D1.3, POM121L6P, OR4F4, CTD-2324A24.2, AC012497.2, PTCD2P1,
THAP12P5, RP11-98J23.1, USP17L23, RP11-478H13.4, KCNJ9, TEX13B, CATSPER4, RPSAP71, FGF23, AL356289.1, RP11-496I2.7, FTLP16, LDHAL6DP, MTND5P14, RPS3AP17, RP1-209B5.2, FAM169BP, RASEF, TTLL8, SPACA6, U82695.5, DNM1P50, KRTAP6-3, KRTAP10-9, DBX1
